Gene set: H3K4me1_HCT116_hg19_1 (part 1 of 2)
Species: Homo sapiens
Database: Harmonizome dataset ENCODE Histone Modification Site Profiles
Set type: histone modification site profile
Association: gene-histone modification site profile associations by modification of histone near gene in cell line
Measurement: histone DNA-binding by ChIP-seq

Genes (4729):
AADAT, AAK1, AAMP, AANAT, AARS1, AARS2, AARSD1, AASDH, ABCA12, ABCA15P, ABCA2, ABCB9, ABCC1, ABCC10, ABCC2, ABCC3, ABCC4, ABCD1, ABCD3, ABCE1, ABCF2, ABCF3, ABCG1, ABHD10, ABHD11,
ABHD13, ABHD14A, ABHD14A-ACY1, ABHD14B, ABHD15, ABHD17A, ABHD2, ABHD3, ABHD5, ABHD8, ABI2, ABL2, ABLIM1, ABRAXAS1, ABT1, ACAA1, ACACA, ACAD9, ACAP2, ACCS, ACE, ACER2, ACER3, ACHE, ACLY,
ACOT13, ACOT7, ACOX3, ACOXL, ACP1, ACP2, ACP3, ACSF2, ACSL1, ACSL3, ACSL5, ACSS2, ACTB, ACTL10, ACTMAP, ACTR1B, ACTR3B, ACVR2B, ACY1, ADAM15, ADAM17, ADAM19, ADAMTS14, ADAMTS6, ADCK5,
ADCY9, ADD1, ADD3, ADGRA2, ADGRA3, ADGRB2, ADGRF1, ADGRF2P, ADGRG1, ADGRG6, ADIPOR1, ADIPOR2, ADIRF, ADISSP, ADK, ADORA1, ADRA1B, ADRA2B, ADRA2C, ADRM1, ADSS2, AFAP1, AFF4, AFG2A, AFG3L2,
AFTPH, AGAP11, AGAP2, AGAP3, AGBL5, AGGF1, AGO2, AGO3, AGO4, AGPAT1, AGPAT2, AGPAT5, AGRP, AGTPBP1, AGTRAP, AHCYL1, AHCYL2, AHNAK, AHNAK2, AHSA1, AIF1L, AIFM2, AIRIM, AJM1, AK3,
AK4, AK8, AKAP10, AKAP11, AKIRIN1, AKT1S1, AKT2, AKTIP, ALAS1, ALDH1A3, ALDH3A2, ALDH3B1, ALDH4A1, ALDH9A1, ALG11, ALG2, ALKBH1, ALKBH3, ALKBH5, ALKBH6, ALOX5, ALOXE3, ALS2CL, ALYREF, AMBRA1,
AMDHD2, AMN1, AMPD2, AMZ2P1, ANAPC10, ANAPC11, ANAPC13, ANAPC2, ANAPC4, ANG, ANGEL1, ANGPT2, ANGPTL4, ANGPTL5, ANKIB1, ANKMY1, ANKRA2, ANKRD11, ANKRD12, ANKRD13B, ANKRD13D, ANKRD17, ANKRD2, ANKRD22, ANKRD27,
ANKRD30BL, ANKRD33B, ANKRD34A, ANKRD37, ANKRD39, ANKRD40, ANKRD40CL, ANKRD42, ANKRD50, ANKRD52, ANKRD53, ANKRD65, ANKRD9, ANKZF1, ANLN, ANO1, ANO6, ANTKMT, ANTXR1, ANTXR2, ANTXRL, ANXA1, ANXA11, ANXA2, ANXA3,
ANXA6, ANXA7, ANXA9, AP1AR, AP1G2, AP1M1, AP1S1, AP1S2, AP1S3, AP3M1, AP4S1, AP5M1, AP5S1, APBA1, APC, API5, APLP2, APMAP, APOBEC3B, APOBEC3H, APOM, APPBP2, APRT, AQP3, AQP5,
ARAP1, ARAP2, ARAP3, ARC, ARFGAP1, ARFGAP2, ARFGEF1, ARGLU1, ARHGAP10, ARHGAP18, ARHGAP23, ARHGAP26, ARHGAP29, ARHGAP4, ARHGAP45, ARHGAP5-AS1, ARHGEF16, ARHGEF17, ARHGEF19, ARHGEF2, ARHGEF28, ARHGEF37, ARHGEF39, ARHGEF40, ARID1A,
ARID4A, ARL14, ARL15, ARL16, ARL2, ARL2-SNX15, ARL2BP, ARL6IP5, ARMC1, ARMC7, ARMC8, ARMCX6, ARPC2, ARPIN, ARPIN-AP3S2, ARPP19, ARRB1, ARRDC1, ARRDC2, ARRDC3, ARSB, ART1, ART5, ARTN, ARX,
ASAP1, ASB1, ASB3, ASB7, ASF1A, ASF1B, ASGR1, ASPH, ASPSCR1, ASS1, ASXL1, ASXL2, ATAD2, ATAD2B, ATF3, ATF6B, ATG101, ATG13, ATG14, ATG2A, ATG2B, ATG3, ATG5, ATG9A, ATIC,
ATL2, ATN1, ATOH8, ATOSA, ATOSB, ATOX1, ATP11A, ATP2B4, ATP5F1C, ATP5F1D, ATP5ME, ATP5PB, ATP6V0B, ATP6V0C, ATP6V0D1, ATP6V1A, ATP6V1C1, ATP6V1F, ATP6V1G1, ATP6V1G2, ATP6V1H, ATP8B2, ATP8B3, ATRN, ATXN1L,
AUNIP, AUP1, AURKAIP1, AVL9, AVPI1, AXIN2, AXL, AZIN1, B3GALT4, B3GAT3, B3GLCT, B3GNT3, B3GNT5, B4GALT1, B4GALT4, B4GALT7, BAD, BAG3, BAG5, BAHCC1, BAIAP2L1, BAIAP2L2, BAIAP3, BANK1, BANP,
BAP1, BATF3, BAX, BAZ2A, BBIP1, BBS2, BCAM, BCAP31, BCAR1, BCAS1, BCCIP, BCL2L11, BCL2L15, BCL3, BCL7B, BCL7C, BCL9, BCL9L, BDKRB2, BDP1, BEST4, BET1L, BFSP1, BHLHA9, BICDL1,
BICDL3P, BIN1, BIRC3, BIRC5, BIRC6, BIVM, BLM, BLMH, BLOC1S1, BLOC1S1-RDH5, BLOC1S2, BLOC1S4, BLOC1S6, BLVRA, BLZF1, BMAL2, BMF, BMP4, BMPR1A, BMPR2, BNIP2, BOD1, BOD1L1, BOK, BOK-AS1,
BOP1, BORA, BORCS6, BORCS7, BORCS7-ASMT, BPGM, BPHL, BPIFB1, BRAT1, BRCA2, BRD10, BRD9, BRF2, BRI3, BRICD5, BRIP1, BRIX1, BRK1, BRPF1, BTBD1, BTBD19, BTBD2, BTBD9, BTC, BTD,
BTF3, BTG2, BTG3, BTN2A2, BUB1, BUB3, BUD23, BUD31, BYSL, BZW1, C10orf105, C10orf95, C11ORF48, C11orf58, C11orf91, C12orf57, C12orf75, C14orf132, C14orf93, C16orf46, C16orf86, C16orf95, C17orf58, C19orf33, C19orf44,
C19orf73, C1GALT1, C1orf116, C1orf122, C1orf210, C1orf216, C1orf226, C1orf52, C1orf54, C1orf74, C1QTNF1, C1QTNF6, C1QTNF8, C21orf58, C21orf91, C22orf39, C2CD2, C2CD2L, C2CD3, C2orf69, C2orf76, C2orf78, C3orf52, C4orf36, C5orf15,
C5orf22, C6orf120, C6orf141, C6orf62, C8G, C8orf74, C8orf76, C8orf82, C9orf163, CA13, CA14, CA2, CA3, CA5B, CAAP1, CAB39, CABLES1, CABP1, CABYR, CACFD1, CACNA1H, CACNB3, CACNG4, CACUL1, CADPS2,
CALCOCO1, CALHM2, CALHM3, CALM2, CALR, CALR3, CAMK2G, CAMK2N1, CAMKK1, CAMLG, CAMSAP1, CANT1, CAP1, CAPG, CAPN1, CAPN10, CAPN2, CAPNS1, CAPZA1, CAPZB, CARD19, CARHSP1, CARINH, CARM1, CARMIL1,
CARS1, CARS2, CASC2, CASP2, CASP6, CASP8, CASP8AP2, CASTOR1, CATSPER3, CATSPERG, CATSPERQ, CAV1, CAV2, CAV3, CAVIN1, CAVIN3, CBL, CBLC, CBLL1, CBLN3, CBR3, CBX4, CBY3, CCAR2, CCDC12,
CCDC121, CCDC137, CCDC142, CCDC15, CCDC171, CCDC180, CCDC191, CCDC24, CCDC25, CCDC43, CCDC50, CCDC51, CCDC6, CCDC68, CCDC69, CCDC71, CCDC77, CCDC85B, CCDC85C, CCDC86, CCDC88A, CCDC88B, CCDC88C, CCDC92, CCDC93,
CCDC9B, CCN1, CCN2, CCN5, CCNB1, CCND3, CCNE2, CCNG2, CCNH, CCNI, CCNI2, CCNJL, CCNO, CCNT2, CCP110, CCR10, CCSER1, CCSER2, CCT3, CCT6A2P, CCT8, CD109, CD151, CD160, CD2BP2,
CD320, CD44, CD46, CD58, CD81, CD82, CD8A, CD9, CDA, CDC14A, CDC14B, CDC20B, CDC37L1, CDC40, CDC42BPG, CDC42EP1, CDC42EP2, CDC42SE1, CDC42SE2, CDC7, CDCA4, CDCA7L, CDCA8, CDH3, CDHR2,
CDK10, CDK12, CDK18, CDK19, CDK2, CDK2AP2, CDK4, CDK5, CDK5RAP1, CDK8, CDK9, CDKL2, CDKN1A, CDKN2D, CDR2, CDR2L, CDS1, CDT1, CDV3, CDX2, CEBPZ, CELSR1, CELSR3, CEMIP2, CENPM,
CENPO, CENPP, CENPW, CEP112, CEP120, CEP126, CEP131, CEP135, CEP170B, CEP295, CEP41, CEP43, CEP63, CEP70, CERCAM, CERK, CERS2, CERT1, CFAP141, CFAP20, CFAP36, CFAP410, CFAP418, CFAP45, CFAP57,
CFAP73, CFAP77, CFAP92, CFAP97, CFD, CFL1, CFLAR, CGN, CHCHD1, CHCHD4, CHCHD5, CHD4, CHDH, CHI3L2, CHKA, CHMP1A, CHMP1B, CHMP4A, CHMP4C, CHMP6, CHPF2, CHRAC1, CHRM1, CHRNA7, CHRNA9,
CHRNB1, CHRNE, CHST11, CHST12, CHST14, CHST15, CHSY1, CHTOP, CIAO1, CIAO2A, CIB4, CIBAR1, CIBAR1-DT, CIBAR2, CIDECP1, CILK1, CIMAP2, CIMIP2C, CINP, CIPC, CIRBP, CIRBP-AS1, CISD1, CISD3, CISH,
CKAP2, CKLF, CKLF-CMTM1, CKS1B, CLASRP, CLCF1, CLDN4, CLDN6, CLDN9, CLEC16A, CLIC3, CLIC4, CLINT1, CLIP1, CLIP2, CLIP4, CLK4, CLMB, CLN8, CLOCK, CLPSL1, CLPSL2, CLPTM1L, CLRN1-AS1, CLRN2,
CLSTN1, CLTA, CLTB, CLTC, CLU, CLYBL, CMBL, CMTM2, CMTM6, CMTM7, CMTM8, CMTR2, CNKSR1, CNKSR3, CNN2, CNNM3, CNNM4, CNOT10, CNOT11, CNOT6L, CNOT8, CNOT9, CNP, CNPY4, CNST,
CNTNAP1, CNTROB, COA5, COA8, COASY, COBL, COG2, COG3, COIL, COL18A1, COL7A1, COL9A3, COLEC12, COMMD10, COMMD6, COMMD8, COMT, COPB2, COPS2, COPS5, COPS9, COQ2, COQ4, COQ8A, CORO1C,
CORO2B, CORO6, COTL1, COX10, COX14, COX15, COX5A, COX5B, COX6C, COX7A2L, COXFA4, COXFA4L2, CPA4, CPE, CPLANE2, CPN2, CPNE3, CPNE7, CPOX, CPQ, CPSF1, CPSF4, CPSF7, CPT1A, CPT2,
CPTP, CR2, CRABP2, CRACDL, CRACR2A, CRACR2B, CRAT, CRBN, CREB1, CREB3, CREB3L4, CREBL2, CRELD1, CRIP2, CRIPT, CRK, CRLF1, CRLF3, CRPPA, CRTAP, CRTC3, CRYBG1, CRYBG2, CS, CSAD,
CSF2, CSF2RA, CSK, CSNK1A1, CSNK1E, CSNK1G2, CSNK2A2, CSPG4, CSPP1, CSRNP1, CSRP1, CST3, CST6, CSTF2T, CT62, CTBP1, CTBP1-DT, CTBP2, CTCF, CTDNEP1, CTDP1, CTDSP1, CTDSPL, CTDSPL2, CTF1,
CTHRC1, CTNNA1, CTNNAL1, CTNNBIP1, CTNND1, CTSB, CTSD, CTSL, CTTNBP2, CTTNBP2NL, CTU1, CTU2, CUEDC1, CUL3, CUL4A, CUTA, CUTC, CWC15, CWC27, CWF19L1, CXADR, CXCL16, CXCL8, CXXC4, CXXC5,
CYB561D2, CYBA, CYBRD1, CYC1, CYCS, CYFIP1, CYP1A1, CYP24A1, CYP27B1, CYP2S1, CYP3A5, CYP4F11, CYP4F12, CYP4F3, CYP4V2, CYS1, CYSRT1, CYTH1, CYTH2, CYTH3, CYTOR, D2HGDH, DAB2, DAD1, DAG1,
DAGLB, DALRD3, DANCR, DAPK3, DBI, DBP, DCAF1, DCAF10, DCAF11, DCAF12, DCAF13, DCAF17, DCAF5, DCAF8, DCBLD1, DCBLD2, DCTD, DCTN1, DCTN3, DCTN4, DCTN6, DDA1, DDB1, DDB2, DDHD2,
DDI2, DDIT3, DDIT4, DDIT4L, DDN, DDOST, DDX27, DDX39A, DDX39B, DDX41, DDX42, DDX46, DDX51, DDX56, DDX59, DEAF1, DEFB135, DELE1, DENND11, DENND1A, DENND1B, DENND2D, DENND3, DENND4B, DENND5B,
DENND6A, DENND6B, DEPP1, DEPTOR, DERL1, DERL2, DESI1, DEXI, DGCR2, DGKA, DGKD, DGKE, DGKH, DGLUCY, DGUOK, DHDH, DHFR, DHRS1, DHRS12, DHRS4L1, DHRS7, DHX29, DHX30, DHX32, DHX40,
DHX8, DIAPH1, DIAPH3, DIMT1, DIP2A, DIPK1B, DIRAS1, DIRC1, DKFZP434J0226, DKKL1, DLEU1, DLEU2, DLG1, DLL4, DLX2, DLX4, DMPK, DMXL1, DMXL2, DNA2, DNAAF19, DNAAF2, DNAAF5, DNAH3, DNAI1,
DNAI4, DNAJA4, DNAJB1, DNAJB14, DNAJB2, DNAJB4, DNAJB6, DNAJC10, DNAJC21, DNAJC22, DNAJC30, DNAJC4, DNAJC5B, DNAL1, DNALI1, DNASE1L1, DNLZ, DNM1L, DNMBP-AS1, DOCK5, DOCK7, DOLK, DOP1B, DOT1L, DPAGT1,
DPF3, DPM1, DPM3, DPP4, DPP8, DPY19L4, DR1, DRAXIN, DRC9, DROSHA, DSC2, DSCR9, DSG2, DST, DSTN, DTNB, DUSP1, DUSP13B, DUSP14, DUSP2, DUSP28, DUSP5, DUSP7, DUSP8, DYNC1H1,
DYNC2I1, DYNC2I2, DYNLL2, DYNLT1, DYNLT4, DYRK1A, DZANK1, DZIP1L, E2F1, E2F2, E2F4, E2F5, E4F1, EAF1, EBAG9, EBNA1BP2, ECEL1P2, ECHDC1, ECI2, ECM1, EDN2, EDRF1, EEA1, EED, EEF1AKMT1,
EEF1D, EEIG1, EEIG2, EEPD1, EFCAB11, EFCAB14, EFCC1, EFHC1, EFNA1, EFNA3, EFNA4, EFR3B, EFTUD2, EGFR, EGLN1, EGLN2, EGLN3, EGR3, EHBP1, EHBP1L1, EHD1, EHD4, EI24, EIF2AK1, EIF2AK2,
EIF2AK3, EIF2AK4, EIF2B1, EIF2B2, EIF3F, EIF3H, EIF4A3, EIF4B, EIF4E, EIF4E2, EIF4EBP2, EIF4ENIF1, EIF4G2, EIF4H, EIPR1, ELF1, ELF3, ELF4, ELFN2, ELK1, ELL2, ELL3, ELMO2, ELMO3, ELOC,
ELOVL3, ELOVL6, ELP5, EMC1, EMC2, EMC3, EMC4, EMC9, EMD, EME2, EMG1, EML3, EMP1, EMP2, EMP3, EMX1, ENC1, ENKD1, ENO1, ENO1-AS1, ENO2, ENO3, ENO4, ENTPD2, ENTPD4,
ENTPD6, ENTR1, ENTREP2, ENTREP3, EPB41, EPB41L2, EPB41L5, EPC2, EPCAM, EPCIP-AS1, EPHA1, EPHA2, EPHX4, EPN1, EPN2, EPN3, EPS15L1, EPS8, EPS8L2, EPS8L3, ERBB3, ERBIN, ERCC1, ERCC3, ERCC8,
EREG, ERGIC1, ERI1, ERI2, ERICH1, ERLEC1, ERLIN1, ERLIN2, ERLN, ERMAP, ERP29, ERRFI1, ERVMER34-1, ESAM, ESCO2, ESD, ESPN, ESR2, ESYT1, ETF1, ETFA, ETNK2, ETS2, ETV1, ETV5,
EVA1C, EVI5L, EVPL, EXD3, EXO1, EXOC3, EXOC3-AS1, EXOC5, EXOC7, EXOC8, EXOSC10, EXOSC3, EXOSC4, EXOSC7, EXPH5, EYA3, EZH2, EZR, F11R, F2RL1, FAAH, FAAP100, FAAP20, FABP5, FADS1,
FADS3, FAF1, FAHD1, FAM110C, FAM111A, FAM120AOS, FAM120B, FAM13B, FAM149A, FAM151B, FAM174C, FAM184A, FAM218A, FAM219A, FAM222A, FAM241A, FAM3C, FAM47E, FAM53B, FAM76A, FAM89B, FANCD2, FANCL, FANCM, FANK1,
FARP2, FASN, FASTK, FASTKD4, FAT2, FBF1, FBL, FBXL14, FBXL17, FBXL3, FBXL5, FBXL6, FBXO22, FBXO27, FBXO28, FBXO31, FBXO32, FBXO33, FBXO41, FBXO44, FBXO45, FBXO46, FBXO5, FBXO7, FBXW2,
FBXW4, FBXW5, FBXW7, FCHO2, FDFT1, FER1L4, FER1L5, FERMT1, FERRY3, FEZ2, FGF1, FGF2, FGF21, FGF8, FGF9, FGFBP1, FGFBP3, FGFR1, FGFR4, FGFRL1, FGGY, FHIP1A, FHIP2B, FHL3, FHOD1,
FIBCD1, FIBP, FIGNL1, FIP1L1, FIS1, FKBP14, FKBP2, FKBP4, FKBP5, FKBP7, FKBPL, FLII, FLJ13224, FLJ36777, FLJ37035, FLJ39080, FLJ40194, FLJ42351, FLJ44511, FLNC, FLVCR1, FLVCR1-DT, FLVCR2, FLYWCH2, FMN1,
FNDC11, FNDC3A, FNTB, FOSL1, FOSL2, FOXF1, FOXH1, FOXJ1, FOXL1, FOXN2, FPGS, FRAS1, FRMD5, FRMD8, FRS3, FRY, FSAF1, FSBP, FSCN1, FSIP1, FSTL3, FTH1, FTL, FUBP1, FUBP3,
FUCA1, FURIN, FUT1, FUT2, FUT2BP, FUT3, FUT4, FUZ, FXR2, FXYD7, FYN, FZD1, FZD3, FZD6, FZD8, G3BP1, G6PC3, GABARAP, GABARAPL2, GABPB1, GABPB1-IT1, GABPB2, GABRE, GADD45A, GADD45B,
GADD45G, GAK, GAL3ST2, GALE, GALK1, GALK2, GALNS, GALNT7, GALT, GARIN2, GAS2L1, GAS5, GATC, GATD1, GBA1, GBA2, GBE1, GBF1, GBP3, GCC1, GCHFR, GCOM1, GDAP2, GDE1, GDF15,
GDPD3, GEM, GEMIN7, GEMIN8, GEN1, GFER, GFM1, GFM2, GFUS, GGT7, GGTA1P, GIGYF2, GIN1, GINS2, GIPC1, GJB2, GJB3, GJB4, GJB5, GJC1, GLB1, GLI1, GLI4, GLIPR1L2, GLRX,
GLRX2, GLRX5, GLS, GLT8D1, GLTPD2, GLUD1, GMEB1, GMFB, GMNN, GMPPA, GMPR2, GNAI1, GNAI3, GNB1L, GNG10, GNG3, GNG5, GNPAT, GOLGA4, GOLGA7, GOLIM4, GOLM1, GOLT1B, GORASP1, GORASP2,
GOSR2, GOT1, GP1BB, GPAA1, GPATCH1, GPATCH2L, GPATCH8, GPC1, GPD1, GPD2, GPER1, GPHA2, GPN1, GPR107, GPR108, GPR137B, GPR137C, GPR15, GPR157, GPR161, GPR162, GPR183, GPR20, GPR3, GPR35,
GPR39, GPR87, GPRC5A, GPRC5C, GPRIN1, GPS2, GPT, GPT2, GPX1, GRB10, GRB7, GRHL2, GRHL3, GRHPR, GRK4, GRK5, GRK6, GRPEL1, GRPEL2, GRTP1, GRWD1, GSDMD, GSE1, GSG1, GSN,
GSPT1, GSTO1, GSTP1, GTF2A1, GTF2E1, GTF2F2, GTF2H3, GTF2I, GTF2IRD1, GTF3A, GTPBP1, GTPBP2, GUCA2A, GULP1, GXYLT1, GXYLT2, GYPC, H1-2, H1-4, H2AC12, H2AC13, H2AC14, H2AC15, H2AC25, H2AC4,
H2AC6, H2AC7, H2AX, H2BC12, H2BC13, H2BC14, H2BC15, H2BC20P, H2BC21, H2BC26, H2BC4, H2BC5, H2BC7, H3-3B, H3C10, H3C12, H3C4, H4C12, H4C2, H4C3, H4C5, HACD3, HACL1, HAGH, HAPLN3,
HARBI1, HAS2, HAS3, HAUS4, HBEGF, HCFC1R1, HCG11, HCG25, HCG4, HCST, HDAC1, HDAC10, HDAC11, HDAC4, HDAC6, HDAC7, HDDC3, HDGFL2, HDHD3, HDHD5-AS1, HEATR6, HEBP2, HECTD1, HEG1, HELLS,
HELZ, HERC4, HES1, HES2, HES6, HFE, HGFAC, HGS, HGSNAT, HIBADH, HIF1A, HIF1A-AS2, HIF1AN, HIGD2A, HINFP, HINT2, HINT3, HIP1, HIPK1, HIRA, HIRIP3, HIVEP1, HIVEP2, HIVEP3, HJURP,
HKDC1, HLA-E, HLA-H, HLCS, HM13, HMCES, HMG20A, HMG20B, HMGB1, HMGCR, HMGCS1, HMGN2, HMGN4, HMOX1, HNRNPA1, HNRNPA1P10, HNRNPAB, HNRNPH1, HNRNPH3, HNRNPR, HNRNPU, HOGA1, HOOK2, HOTAIRM1, HOXA1,
HOXA11, HOXA11-AS, HOXA6, HOXB6, HOXB7, HOXB9, HOXC4, HOXC5, HOXC6, HOXD8, HP1BP3, HPCAL1, HPS6, HPSE, HR, HRCT1, HRH1, HROB, HS2ST1, HSBP1L1, HSDL2, HSF1, HSF4, HSP90AB1, HSP90B1,
HSPA12A, HSPA13, HSPA1L, HSPA4, HSPA9, HSPB1, HSPB6, HSPB8, HSPBAP1, HSPBP1, HSPG2, HSPH1, HTR1D, HTR3A, HTR7, HTRA2, HTT, HTT-AS, HUS1, HYAL2, HYAL3, HYCC2, HYI, IARS1, ICA1L,
ICE1, ICMT, ID3, ID4, IDH1, IDI1, IDUA, IER2, IER3, IER5, IER5L, IFI27L2, IFI30, IFI6, IFIH1, IFITM1, IFITM2, IFNGR1, IFNGR2, IFRD1, IFRD2, IFT172, IFT20, IFT54, IFT74,
IGBP1, IGFBP5, IGFBP6, IGFLR1, IGHMBP2, IGSF9, IKBKE, IKBKG, IL11RA, IL12A, IL13RA1, IL15, IL17RB, IL17RE, IL18, IL20RB, IL24, IL4, IL40, IL6R, IL6ST, ILF2, ILKAP, IMMP2L, IMMT,
IMP3, IMPDH1, INCA1, INCENP, INF2, ING1, ING5, INHBE, INO80B, INO80B-WBP1, INO80E, INPP1, INPP5F, INPP5J, INSIG1, INSIG2, INTS1, INTS10, INTS11, INTS14, INTS4, IPO11, IPO13, IPO7, IPO8,
IQCE, IQCK, IQCN, IQGAP2, IQGAP3, IRAK1, IREB2, IRF1, IRF2BP2, IRF2BPL, IRF9, IRGQ, IRS1, IRX4, ISCA2, ISG15, ISG20, ISG20L2, ISL2, ISOC1, ISY1, ISY1-RAB43, ISYNA1, ITCH, ITGA1,
ITGA2, ITGA5, ITGA6, ITGAV, ITGB1, ITGB2, ITGB4, ITGB5, ITIH4, ITM2C, ITPKA, ITPR3, ITPRID2, ITPRIPL2, ITSN2, IWS1, IZUMO4, JAG2, JAK2, JDP2, JKAMP, JMJD1C, JMJD4, JMJD6, JMJD8,
JPH2, JPT1, JPT2, JUN, JUNB, JUND, JUP, KANK1, KANK2, KAT2B, KATNAL1, KATNB1, KAZALD1, KBTBD2, KBTBD4, KCMF1, KCNC3, KCND3, KCNH2, KCNJ5, KCNK15, KCNK5, KCNN4, KCNQ4, KCTD14,
KCTD16, KCTD20, KCTD6, KCTD7, KCTD9, KDELR2, KDF1, KDM1B, KDM4D, KDM5A, KDM5C, KDM6B, KDM8, KGD4, KHDC1L, KHDC4, KHDRBS1, KHDRBS3, KHNYN, KHSRP, KIAA0232, KIAA0513, KIAA0753, KIAA0930, KIAA1143,
KIAA1671, KIAA2013, KIDINS220, KIF13B, KIF15, KIF18A, KIF1C, KIF21A, KIF22, KIF2A, KIF3A, KIF5B, KIF9, KIFBP, KIFC2, KIFC3, KIN, KITLG, KLC1, KLC4, KLF10, KLF15, KLF5, KLF6, KLF7,
KLF8, KLHDC1, KLHDC10, KLHDC7A, KLHL18, KLHL2, KLHL21, KLHL25, KLHL28, KLHL30, KLHL41, KLHL42, KLHL5, KLK10, KLK13, KLK6, KLK8, KLLN, KLRK1, KMT2A, KNOP1, KPNA1, KPNA2, KPNB1, KRI1,
KRIT1, KRT15, KRT18, KRT19, KRT23, KRT5, KRT8, KRT80, KRTAP4-7, KSR1, L3HYPDH, L3MBTL3, LACTB2, LAMB2, LAMB3, LAMC1, LAMTOR1, LAMTOR4, LARGE2, LARP1, LARP1B, LASP1, LAT2, LATS2, LBX2,
LCMT1, LCOR, LCORL, LDAF1, LDB1, LDB3, LDHA, LDLR, LDLRAD1, LEKR1, LENEP, LENG1, LENG9, LEPR, LEPROT, LETM1, LGALS1, LGALS3, LGALS3BP, LGALSL, LGI3, LHFPL2, LIAS, LIG4, LIMK1,
LIMS1, LIN9, LINC00051, LINC00111, LINC00114, LINC00173, LINC00239, LINC00265, LINC00273, LINC00339, LINC00426, LINC00460, LINC00471, LINC00482, LINC00511, LINC00520, LINC01011, LINC01465, LINC01555, LINC01559, LINC01588, LINC01816, LINC02870, LINC02875, LINC02908,
LINC03040, LINC03042, LINS1, LIPG, LIPT1, LIPT2, LLGL2, LLPH, LMAN2, LMBR1L, LMF2, LMLN, LMNA, LMNTD2, LNP1, LNPEP, LNX1, LNX2, LOC100128531, LOC100129046, LOC100129917, LOC100130417, LOC100130880, LOC100131496, LOC100132215,
LOC100132356, LOC100272217, LOC100287036, LOC100288748, LOC100288842, LOC100288846, LOC100499484, LOC100499489, LOC100505782, LOC100505795, LOC100506801, LOC100507250, LOC100507373, LOC100630918, LOC113230, LOC283332, LOC283335, LOC284865, LOC285627, LOC286059, LOC344967, LOC399715, LOC401052, LOC440028, LOC440700,
LOC554223, LOC643770, LOC647323, LOC727710, LOC728730, LOC728743, LOC730668, LOC81691, LOC91450, LOC93622, LONP2, LOXL2, LOXL4, LPAR5, LPCAT1, LPIN1, LPIN2, LPP, LPP-AS2, LRATD2, LRBA, LRCH1, LRP1, LRP10, LRP11,
LRP3, LRPPRC, LRRC14, LRRC23, LRRC24, LRRC26, LRRC42, LRRC45, LRRC46, LRRC49, LRRC56, LRRC71, LRRC73, LRRFIP2, LRRN2, LRRN4, LRSAM1, LSG1, LSM10, LSM11, LSM4, LSM5, LSM7, LSMEM1, LSS,
LTBP3, LTBR, LTC4S, LY6E, LY6E-DT, LY6K, LYN, LYPD3, LYPLA2, LYPLAL1, LYSMD1, LZTS1, LZTS2, M1AP, MAB21L4, MACC1, MACF1, MACROH2A1, MAD2L1, MAD2L1BP, MAD2L2, MADD, MAEA, MAF1, MAFA,
MAFG, MAFG-AS1, MAGI1, MAGIX, MAK, MAK16, MAL2, MALAT1, MALL, MALSU1, MALT1, MAN1A2, MAN2A1, MAN2B1, MAN2C1, MANBA, MANF, MAOB, MAP1LC3B, MAP1LC3B2, MAP2, MAP2K3, MAP3K11, MAP3K13, MAP3K20,
MAP3K4, MAP3K5, MAP3K6, MAP3K7, MAP3K9, MAP4, MAP4K2, MAP4K3, MAP4K4, MAP4K5, MAP6D1, MAPK11, MAPK12, MAPK13, MAPK15, MAPK6, MAPK9, MAPKAP1, MAPKAPK3, MAPKBP1, MARCHF6, MARCHF7, MARCKS, MARF1, MARK2,
MARK4, MARS2, MARVELD1, MAST1, MAST2, MAT2A, MATCAP2, MATN1, MATR3, MAU2, MAX, MBD2, MBD6, MBLAC1, MBNL1, MBNL2, MBOAT1, MBOAT7, MBTD1, MBTPS1, MC1R, MCAM, MCC, MCCC1, MCCC2,
MCF2L, MCF2L-AS1, MCFD2, MCIDAS, MCM3AP, MCM3AP-AS1, MCMBP, MDC1, MDH1, MDM2, MDM4, MDN1, MDP1, ME1, MEAF6, MEAK7, MECP2, MED17, MED19, MED20, MED22, MED23, MED26, MED29, MED6,
MEF2D, MEGF9, MEIG1, MELTF, MELTF-AS1, MEMO1, MESP2, MET, METTL15, METTL17, METTL23, METTL25B, METTL2B, METTL3, METTL6, MFAP1, MFF, MFN2, MFSD11, MFSD12, MFSD2A, MGAT5B, MGC16275, MGST2, MGST3,
MIA, MIA-RAB4B, MIA2, MIAT, MIB1, MIB2, MICAL2, MICALL1, MICALL2, MID2, MIDN, MIEF1, MIEF2, MIER1, MIER2, MIF, MINDY2, MINK1, MINPP1, MIOS, MIPEP, MIPOL1, MIR100, MIR1181, MIR1229,
MIR1236, MIR125A, MIR125B1, MIR1288, MIR1293, MIR135B, MIR141, MIR143, MIR145, MIR1538, MIR181A2HG, MIR181B2, MIR191, MIR196B, MIR200B, MIR200C, MIR203A, MIR203B, MIR21, MIR22, MIR2276, MIR2861, MIR29A, MIR29B1, MIR30B,
MIR31, MIR3128, MIR3143, MIR3153, MIR3165, MIR3175, MIR3188, MIR3189, MIR3190, MIR3191, MIR3192, MIR3199-1, MIR3199-2, MIR31HG, MIR330, MIR3609, MIR3621, MIR3646, MIR3652, MIR3654, MIR365A, MIR3661, MIR3684, MIR378D2, MIR3912,
MIR3917, MIR3926-1, MIR3926-2, MIR3928, MIR3936, MIR3960, MIR3973, MIR425, MIR4253, MIR4434, MIR4440, MIR4442, MIR4449, MIR4462, MIR4470, MIR4472-2, MIR4492, MIR449C, MIR4505, MIR4513, MIR4514, MIR4515, MIR4521, MIR4530, MIR4634,
MIR4645, MIR4648, MIR4653, MIR4665, MIR4667, MIR4669, MIR4674, MIR4683, MIR4687, MIR4690, MIR4691, MIR4707, MIR4710, MIR4713, MIR4721, MIR4724, MIR4729, MIR4734, MIR4738, MIR4740, MIR4754, MIR4756, MIR4761, MIR4796, MIR4799
